Pathway: Pentose Phosphate Pathway
Species: Mus musculus
Database: PathWhiz, Enrichment Map gene sets
Identifier: PW088358
Note: members projected from human orthologs

Genes (10):
- Aldoa (aldolase A, fructose-bisphosphate)
- Fbp1 (fructose bisphosphatase 1)
- G6pdx (glucose-6-phosphate dehydrogenase X-linked)
- Gpi1 (glucose-6-phosphate isomerase 1)
- Pfkl (phosphofructokinase, liver, B-type)
- Prps1 (phosphoribosyl pyrophosphate synthetase 1)
- Rbks (ribokinase)
- Rpia (ribose 5-phosphate isomerase A)
- Taldo1 (transaldolase 1)
- Tkt (transketolase)
